# ZNF365 (zinc finger protein 365)

Organism: Homo sapiens
Source: ChEA3 tissue library, other lower GI
Content: genes co-expressed with the factor in samples of this tissue

Co-expressed genes (300):
CPN2, ZC3HAV1L, PSME4, FER, RPS15AP16, EMSY, PPP2R3A, BEND6, TEAD1, CAMSAP2, CLOCK, TRIM37, UBXN2B, AFF4, PTPN13, KLHL7, QSER1, RP11-792A8.3, DDHD1, WWC2, KLF12, CPLANE1, PIAS2, ANKRD28, MAML2,
CTD-2010I16.1, RPS4XP5, WDR41, HACE1, ZKSCAN8, PRDM5, RAD51B, SEPTIN11, GMPS, DYNAP, TTC3, FAM120C, RALGAPB, ATMIN, PCNX4, NFAT5, KLHL11, FKTN, DCBLD2, CRYZP1, RP1-130L23.1, TECRL, APLF, AK3P5, GULP1,
SENP1, CEP170, IDE, PIK3C3, BRD10, ZNF37A, ZNF81, TAF2, OR11A1, SRD5A1, KIAA1549, ZFP28, ABI2, NF1, ZNF621, FRS2, C5orf22, ARHGAP29, ZMYM4, GGNBP1, MTCYBP14, CBLB, LATS1, TNKS, RYK,
GCFC2, MAP4K5, PLEKHA8, TJP1, RP11-749H20.3, TCF12, FZD6, PHTF1, BMPR2, EIF4G2, RFX7, TNRC6A, ZNF286A, LECT2, ARHGAP21, ZNF17, DIS3, MTMR2, SEMA5A, TTL, SEC24B, FAM186B, LCLAT1, RC3H2, INTS8,
GNPTAB, MIA3, ZFYVE9, EIF2AK2, SOCS5, ASB4, ZNF287, SOX5, PDGFC, NIN, SLFN5, USP46, SPART, DYNC2H1, CDH12P2, KATNAL1, USP34, MAPK8, GSK3B, MTAP, RNF150, TRAPPC3L, DELEC1, RAB11FIP1P1, ANGEL2,
SCGB2B2, MEX3C, ZPBP2, CDK13, AC000367.1, ZNF571, ATXN1, ZNF480, OSBPL9, ERCC6, ZNF260, DZIP1, PCDHGB3, ZYG11B, NCBP1, WDR47, PFN1P2, TMED8, GUF1, AL596220.1, TRPC1, BICC1, TEX35, DOCK7, PTTG1P1,
HGF, RSPRY1, PGBD2, ZSCAN30, CDK19, LHFPL5, ATF2, ARHGEF12, TAB2, ICE1, C3orf49, TMEM184C, TRIM33, MYO5A, CCDC6, ATG2B, WNK1, ASXL2, AP000866.1, ZNF254, ZNF41, TASOR2, BBS9, NAALADL2, FAM171B,
SCAF8, PHTF2, RP11-548H18.2, PRTG, CDC27, SEC23IP, ANKRD20A19P, AKAP11, PBX1, CHM, TWSG1, RP11-453N18.1, TMC2, ADAM17, EIF4G3, ATP6V1C1, ANKRD17, VANGL1, RP11-484L7.2, RASA1, TRIM4, ZFR, MRTFB, PRKD3, FBXO38,
RANBP2, KIAA0825, LRCH2, PHC3, MCFD2, EPC2, SLAIN2, COG6, LNPK, TOGARAM1, KCNV1, CACHD1, FNDC3B, TPRXL, ANKIB1, CYP46A1, CFAP69, SPIRE1, CSRNP2, SUPT20H, AC004824.1, AC004824.2, TRIP12, IGFL4, ITGAV,
PPP2R5E, TSNAX-DISC1, TAOK1, MASP2, AC002400.1, CEP120, ZNF670-ZNF695, ASB7, RP5-1042K10.12, PRKCI, ZNF697, HTRA4, AKR1B15, PTPRG, KPNA4, WFDC11, RGPD5, TMEM106B, LPCAT2, HSPBAP1, MICU3, ZFX, ZNF841, MED23, ATXN7,
RP11-29O13.1, NUDT13, IQCF3, MAP3K7, CCDC169, XPO4, IPO11, FCRL5, BRAF, FGF2, DCBLD1, CDC42BPA, SAMD12, UTP25, MBNL2, RLIM, RAB3GAP2, AL023806.1, ANAPC1, DDX18P1, SLC1A2, NLN, RP3-389A20.5, TMCC1, ZNF29P,
GTF3C4, ZNF638, AHCTF1, RC3H1, ARID2, PCDHB19P, ZNF510, GYPE, PRMT3, FAP, USP37, PSMD10P1, CPSF2, SLC30A6, CLIP4, FRMD6, CAPS2, FBXL4, LTN1, S100PBP, ZNF507, RNF111, AC008072.1, CUL4B, RNF38
